Organism: Homo sapiens
Source: miEAA, miRTarBase mature

microRNAs (58):
- hsa-miR-153-5p
- hsa-miR-607
- hsa-miR-6810-5p
- hsa-miR-6825-5p
- hsa-miR-2110
- hsa-miR-5688
- hsa-miR-4759
- hsa-miR-4721
- hsa-miR-1207-5p
- hsa-miR-939-5p
- hsa-miR-6763-5p
- hsa-miR-589-3p
- hsa-miR-6878-5p
- hsa-miR-2355-5p
- hsa-miR-7-1-3p
- hsa-miR-605-5p
- hsa-miR-7845-5p
- hsa-miR-3150a-3p
- hsa-miR-4728-5p
- hsa-miR-124-3p
- hsa-miR-1343-5p
- hsa-miR-6130
- hsa-miR-4510
- hsa-miR-3117-3p
- hsa-miR-7-2-3p
- hsa-miR-1250-3p
- hsa-miR-587
- hsa-miR-6760-5p
- hsa-miR-6883-5p
- hsa-miR-4773
- hsa-miR-211-3p
- hsa-miR-5088-5p
- hsa-miR-6129
- hsa-miR-495-3p
- hsa-miR-7150
- hsa-miR-6793-3p
- hsa-miR-450a-2-3p
- hsa-miR-4427
- hsa-miR-1537-5p
- hsa-miR-4736
- hsa-miR-6734-3p
- hsa-miR-6857-5p
- hsa-miR-4763-3p
- hsa-miR-3140-5p
- hsa-miR-6785-5p
- hsa-miR-1249-5p
- hsa-miR-6797-5p
- hsa-miR-3127-3p
- hsa-miR-8083
- hsa-miR-1305
- hsa-miR-3169
- hsa-miR-6127
- hsa-miR-6758-3p
- hsa-miR-149-3p
- hsa-miR-6133
- hsa-miR-3175
- hsa-miR-627-3p
- hsa-miR-6756-3p

microRNA set: ZNF740
